GSC (Homo sapiens): relations recorded in MSigDB transcription factor motif sets

GSC has its expression controlled by ATF6; ATP12A; CREB1; FOXA1; FOXJ1; GATA6; GTF2A1; GTF2A2; IRF7; LHX3; MAZ; MEF2A; MTF1; NF1; NFE2L1; PAX2; PDX1; POU2F1; POU3F2; SP1; STAT4; STAT6; TBP; TFAP4; VDR.